# Takayasu's arteritis

Organism: Drosophila melanogaster
Source: Alliance of Genome Resources disease annotations
Evidence codes: IEA electronic annotation

A vasculitis that involves inflammation of the aorta that carries blood from the heart to the rest of the body.

Associated genes (1):
- bigmax (bigmax): implicated via orthology, IEA based on MLX (Hsa)

Identifier: DOID:2508
Synonyms: aortic arch arteritis; aortitis syndrome; idiopathic aortitis; pulseless disease; Takayasu's disease; Takayasu arteritis
Parent terms: is a Aortic Arch Syndromes; is a Arteritis; is a vascular skin disease
